Set: map2
Organism: Homo sapiens
Source: Harmonizome dataset GeneRIF Biological Term Annotations
Set type: biological term
Association: gene-biological term associations from literature-supported statements describing functions of genes
Measurement: association by literature curation
microtubule-associated protein 2. This gene encodes a protein that belongs to the microtubule-associated protein family. The proteins of this family are thought to be involved in microtubule assembly, which is an essential step in neurogenesis. The products of similar genes in rat and mouse are neuron-specific cytoskeletal proteins that are enriched in dentrites, implicating a role in determining and stabilizing dentritic shape during neuron development. A number of alternatively spliced variants encoding distinct isoforms have been described. [provided by RefSeq, Jan 2010] (NCBI Entrez Gene Database, 4133)

Genes (12):
- BRAF (B-Raf proto-oncogene, serine/threonine kinase)
- STRN (striatin)
- CD34 (CD34 molecule)
- KIFC1 (kinesin family member C1)
- MAPT (microtubule associated protein tau)
- NES (nestin)
- FYN (FYN proto-oncogene, Src family tyrosine kinase)
- HES1 (hes family bHLH transcription factor 1)
- PPP1R9B (protein phosphatase 1 regulatory subunit 9B)
- PTPA (protein phosphatase 2 phosphatase activator)
- HIF1A (hypoxia inducible factor 1 subunit alpha)
- MAP2 (microtubule associated protein 2)
